Organism: Gallus gallus
Source: Gene Ontology annotations
Aspect: molecular function
Evidence codes: IBA biological aspect of ancestor; IEA electronic annotation

Genes annotated directly (2):
- LARS (leucyl-tRNA synthetase): enables, IEA
- QARS (glutaminyl-tRNA synthetase): enables, IEA; IBA

GO term: glutamine-tRNA ligase activity
Catalysis of the reaction: ATP + L-glutamine + tRNA(Gln) = AMP + diphosphate + L-glutaminyl-tRNA(Gln).
Identifier: GO:0004819
Synonyms: glutaminyl-tRNA synthetase activity
Parent terms: is a aminoacyl-tRNA ligase activity
